# Adenosine deaminase deficiency

Organism: Homo sapiens
Source: Enrichr library Rare Diseases AutoRIF ARCHS4 Predictions
Set type: genes associated with a disease
Resource: https://amp.pharm.mssm.edu/geneshot/

Genes (200):
TMC6, RNF19B, RASAL3, STAT5A, SIGLEC9, ELL, PPP1R18, EHBP1L1, APBB1IP, NCF2, SASH3, CTDSP1, ARHGAP4, HCLS1, TRAF1, EMILIN2, HELZ2, TAP1, ITGAX, SQOR, IKZF1, DOCK8, SIGLEC1, DOCK2, IRF1,
ARAP1, NFKBIE, RIN3, UNC13D, PARP14, FERMT3, FMNL1, DNM2, TMC8, RCSD1, KLF13, THEMIS2, AP5B1, HLA-A, AOAH, DENND4B, ANXA11, SH3BP1, ISG20, PLEKHO2, GBP2, IL6R, VASP, PIK3CD, NLRC5,
SHKBP1, PRKCD, LYN, PIM3, MX2, NADK, ISY1-RAB43, PIK3R5, DENND1C, TCIRG1, STAT5B, GPSM3, PLCB2, FCGRT, ARHGEF1, BCL3, GRK6, IL10RA, PLEKHO1, TYMP, RPS6KA1, PPP6R1, SYK, LCP1, FGR,
ARHGAP45, RAC2, SPI1, LILRB2, TICAM1, WIPF1, LGALS9, MPEG1, NBEAL2, LAPTM5, GRAMD1A, ICAM1, DHX58, MAN2B1, ARID5A, TRIM25, GRN, DEF6, IL4R, NCF4, TNFAIP2, MGAT1, OAS2, RELT, MAPKAPK2,
APOL3, NCKAP1L, SLC15A3, PPM1M, RELB, HLA-DRB1, CTSZ, ADAM8, TBC1D2B, NRROS, PARVG, INPP5D, EML3, ZC3H12A, CD68, CORO1A, GMIP, STAT6, PARP12, ADGRE2, EFHD2, CHST11, HCK, TBXAS1, LRCH4,
ARPC1B, RHOG, SUN2, CD53, TGFB1, MYO9B, ARHGAP30, OGFR, TYK2, LSP1, TEP1, STX11, UBA7, STK40, ARRB2, IRF7, LILRB1, CASP4, CYTH4, LCP2, ADGRE5, UNC93B1, ARHGAP27, RASGRP2, MYO1G,
CD4, CYTH1, CYBA, TNFRSF1B, ADORA2A, LILRB3, CCR5, GAK, STXBP2, CTSS, RUNX3, LITAF, PTK2B, IL17RA, TNFRSF14, PILRA, IRF5, RASSF5, AMPD3, PARP10, NFKB1, PIK3AP1, DOK3, WAS, NFKB2,
OSCAR, VAV1, SECTM1, PTPN6, GNAI2, ATP2A3, TNIP1, EHD1, NCF1, NOD2, ARHGAP25, SBNO2, ADCY7, NINJ1, VSIR, ELF4, GRK2, SIPA1, CSK, HLA-E, RAPGEF1, AKNA, SMAP2, HLA-B, APOBR
